GO term: ribonucleoside-diphosphate reductase activity, thioredoxin disulfide as acceptor
Species: Pseudomonas aeruginosa PAO1
Database: Gene Ontology annotations
Description: Catalysis of the reaction: 2'-deoxyribonucleoside diphosphate + thioredoxin disulfide + H2O = ribonucleoside diphosphate + thioredoxin. Thioredoxin disulfide is the oxidized form of thioredoxin.
Identifier: GO:0004748
Parent terms: is a ribonucleoside-diphosphate reductase activity
Aspect: molecular function
Evidence codes: IBA biological aspect of ancestor; IDA direct assay; IEA electronic annotation; ISS sequence or structural similarity

Genes annotated directly (6):
- nrdJb (hypothetical protein): enables, IDA PMID:15722359; IEA
- nrdD (anaerobic ribonucleoside triphosphate reductase): contributes to, IBA | enables, ISS PMID:8954104
- nrdB (ribonucleotide-diphosphate reductase subunit beta): enables, IEA
- nrdJa (ribonucleoside-diphosphate reductase): enables, IDA PMID:15722359; IEA; IBA
- nrdA (ribonucleotide-diphosphate reductase subunit alpha): enables, IEA; IBA
- nrdG (class III (anaerobic) ribonucleoside-triphosphate reductase activating protein NrdG): enables, ISS PMID:8954104
